Organism: Homo sapiens
Source: miEAA, miRWalk GO mature

microRNAs (81):
- hsa-let-7a-5p
- hsa-let-7b-5p
- hsa-let-7c
- hsa-let-7c-5p
- hsa-let-7d-5p
- hsa-let-7e-5p
- hsa-let-7f-5p
- hsa-let-7g-5p
- hsa-miR-1-3p
- hsa-miR-101-3p
- hsa-miR-103a-3p
- hsa-miR-10a-5p
- hsa-miR-1226-3p
- hsa-miR-124-3p
- hsa-miR-125b-5p
- hsa-miR-128-3p
- hsa-miR-130b-3p
- hsa-miR-133b
- hsa-miR-135a-5p
- hsa-miR-140-3p
- hsa-miR-140-5p
- hsa-miR-141-3p
- hsa-miR-142-3p
- hsa-miR-145-5p
- hsa-miR-148a-3p
- hsa-miR-149-5p
- hsa-miR-150-5p
- hsa-miR-155-5p
- hsa-miR-15b-5p
- hsa-miR-16-5p
- hsa-miR-17-5p
- hsa-miR-181a-5p
- hsa-miR-181b-5p
- hsa-miR-183-5p
- hsa-mir-186
- hsa-miR-186-5p
- hsa-miR-18a-5p
- hsa-miR-1914-3p
- hsa-miR-192-5p
- hsa-miR-193b-3p
- hsa-miR-194-5p
- hsa-miR-196a-5p
- hsa-miR-196b-5p
- hsa-miR-19b-1-5p
- hsa-miR-19b-3p
- hsa-miR-200c-3p
- hsa-miR-204-5p
- hsa-miR-20a-5p
- hsa-miR-21-5p
- hsa-miR-215-5p
- hsa-miR-22-3p
- hsa-miR-221-3p
- hsa-miR-224-5p
- hsa-miR-24-3p
- hsa-miR-26a-5p
- hsa-miR-26b-5p
- hsa-miR-296-3p
- hsa-miR-32-5p
- hsa-miR-320a-3p
- hsa-miR-320b
- hsa-miR-335-5p
- hsa-miR-34a-5p
- hsa-miR-34b-3p
- hsa-miR-34b-5p
- hsa-miR-34c-5p
- hsa-miR-378a-3p
- hsa-miR-423-5p
- hsa-miR-424-5p
- hsa-miR-429
- hsa-miR-449c-5p
- hsa-miR-451a
- hsa-miR-562
- hsa-miR-590-3p
- hsa-miR-615-3p
- hsa-miR-7-5p
- hsa-miR-744-5p
- hsa-miR-769-3p
- hsa-miR-769-5p
- hsa-miR-93-5p
- hsa-miR-96-5p
- hsa-miR-98-5p

microRNA set: GO0048705 skeletal system morphogenesis
